GO term: beta3-adrenergic receptor activity
Species: Rattus norvegicus
Database: Gene Ontology annotations
Description: Combining with epinephrine or norepinephrine to initiate a change in cell activity via activation of a G protein, with pharmacological characteristics of beta3-adrenergic receptors.
Identifier: GO:0015052
Synonyms: beta3 adrenoceptor
Parent terms: is a beta-adrenergic receptor activity
Aspect: molecular function
Evidence codes: IBA biological aspect of ancestor; IDA direct assay; IEA electronic annotation; ISO sequence orthology

Genes annotated directly (1):
- Adrb3 (adrenoceptor beta 3): enables, IDA PMID:10207024; IBA; IEA; ISO
